Gene set: Idiopathic chronic pancreatitis
Species: Homo sapiens
Database: Enrichr library DisGeNET
Set type: genes associated with a disease
Resource: https://www.disgenet.org

Genes (10):
- ATP8B1 (ATPase phospholipid transporting 8B1)
- CFTR (CF transmembrane conductance regulator)
- CPA1 (carboxypeptidase A1)
- CRISPLD2 (cysteine rich secretory protein LCCL domain containing 2)
- CTRC (chymotrypsin C)
- GP2 (glycoprotein 2)
- PRSS1 (serine protease 1)
- SPINK1 (serine peptidase inhibitor Kazal type 1)
- TNF (tumor necrosis factor)
- TNFRSF1A (TNF receptor superfamily member 1A)
